MIT domain binding
Sus scrofa, Gene Ontology annotations

Binding to a MIT protein domain. The MIT domain is found in vacuolar sorting proteins, spastin (probable ATPase involved in the assembly or function of nuclear protein complexes), and a sorting nexin, which may play a role in intracellular trafficking.

Identifier: GO:0090541
Parent terms: is a protein domain specific binding
Aspect: molecular function
Evidence codes: IEA electronic annotation

Genes annotated directly (1):
- CAPN7 (calpain 7): enables, IEA
